Organism: Homo sapiens
Source: Harmonizome dataset Sanger Dependency Map Cancer Cell Line Proteomics
Set type: cell line
Association: gene-cell line associations by differential expression of genes across cell lines
Measurement: protein expression by mass spectrometry

Higher abundance (98):
AASDHPPT, ABCF1, ABCF2, ACE, AIMP2, ALDOA, ALDOC, API5, BAIAP2, BLMH, BZW2, C8orf33, CAPNS2, CASP1, CASP3, CHORDC1, CILP, CKAP5, CLIC1, CNDP2, CPNE3, CRYBB1, CSF3, DCPS, DDX20,
DIP2A, DNAJC1, DNAJC21, DNPH1, EDC4, EIF2B3, EIF3G, EIF4A2, ELAC2, ENO3, FARSB, FAS, FMNL1, GINS4, GRWD1, HGH1, HLA-DQB1, HLA-DRB1, HSP90AB1, HSP90B1, IGKC, IMPDH1, IMPDH2, KIF18B, LIMD1,
LOC442389, LPXN, LRRC58, LRRK1, LSM1, LSM4, LSM6, LSM7, MBD2, MCM3, MCM5, MSRA, MYCBP, NAPRT, NDRG1, NMT1, NOB1, PAAF1, PLCH1, PMVK, POLR2D, POP1, PPIL1, RAP1A, RASSF5,
RPA1, RRM2, RUVBL2, SCUBE1, SMAP2, SNRPD1, SRPK1, STAT1, SUB1, SUPT4H1, SVIP, SYNCRIP, TDP1, TK1, TXNDC5, TXNL1, UAP1, UBR5, UCHL5, VARS1, WFIKKN2, ZFAND1, ZNF706

Lower abundance (99):
- ACSS1 (acyl-CoA synthetase short chain family member 1)
- ANXA1 (annexin A1)
- ARHGAP35 (Rho GTPase activating protein 35)
- ARHGAP5 (Rho GTPase activating protein 5)
- ASXL2 (ASXL transcriptional regulator 2)
- BCS1L (BCS1 ubiquinol-cytochrome c reductase complex chaperone)
- BRD7 (bromodomain containing 7)
- CCDC88B (coiled-coil and HOOK domain protein 88B)
- CDS2 (CDP-diacylglycerol synthase 2)
- CEBPB (CCAAT enhancer binding protein beta)
- CHCHD3 (coiled-coil-helix-coiled-coil-helix domain containing 3)
- CHD1 (chromodomain helicase DNA binding protein 1)
- CHMP5 (charged multivesicular body protein 5)
- CNNM3 (cyclin and CBS domain divalent metal cation transport mediator 3)
- COG2 (component of oligomeric golgi complex 2)
- CRYZL1 (crystallin zeta like 1)
- CTNNA1 (catenin alpha 1)
- CUL4A (cullin 4A)
- CUX1 (cut like homeobox 1)
- DIAPH2 (diaphanous related formin 2)
- DIP2B (DIP2 acetate--CoA ligase B (putative))
- DLGAP4 (DLG associated protein 4)
- DPH1 (diphthamide biosynthesis 1)
- EHHADH (enoyl-CoA hydratase and 3-hydroxyacyl CoA dehydrogenase)
- EHMT1 (euchromatic histone lysine methyltransferase 1)
- EIF1B (eukaryotic translation initiation factor 1B)
- FAR1 (fatty acyl-CoA reductase 1)
- FLNB (filamin B)
- FLOT1 (flotillin 1)
- FLVCR1 (FLVCR choline and heme transporter 1)
- FRA1D (fragile site, aphidicolin type, common, fra(1)(p22))
- FUBP3 (far upstream element binding protein 3)
- GAB1 (GRB2 associated binding protein 1)
- GAP43 (growth associated protein 43)
- GIPC1 (GIPC PDZ domain containing family member 1)
- GNG12 (G protein subunit gamma 12)
- GOLGB1 (golgin B1)
- GOSR1 (golgi SNAP receptor complex member 1)
- GSTCD (glutathione S-transferase C-terminal domain containing)
- GSTP1 (glutathione S-transferase pi 1)
- HDHD3 (haloacid dehalogenase like hydrolase domain containing 3)
- HEPH (hephaestin)
- HK1 (hexokinase 1)
- IGF1R (insulin like growth factor 1 receptor)
- IKBIP (IKBKB interacting protein)
- ISYNA1 (inositol-3-phosphate synthase 1)
- KHK (ketohexokinase)
- LAGE3 (L antigen family member 3)
- LAMB2 (laminin subunit beta 2)
- LGALS9 (galectin 9)
- LOC100131158
- LRSAM1 (leucine rich repeat and sterile alpha motif containing 1)
- LTN1 (listerin E3 ubiquitin protein ligase 1)
- MAGED2 (MAGE family member D2)
- MEX3A (mex-3 RNA binding family member A)
- MEX3C (mex-3 RNA binding family member C)
- MICAL3 (microtubule associated monooxygenase, calponin and LIM domain containing 3)
- MLF2 (myeloid leukemia factor 2)
- MLST8 (MTOR associated protein MLST8)
- MTA3 (metastasis associated 1 family member 3)
- MTMR12 (myotubularin related protein 12)
- MZT2A (mitotic spindle organizing protein 2A)
- NDUFB1 (NADH:ubiquinone oxidoreductase subunit B1)
- NKX2-1 (NK2 homeobox 1)
- NOA1 (nitric oxide associated 1)
- NUCB2 (nucleobindin 2)
- NUMB (NUMB endocytic adaptor protein)
- ORC3 (origin recognition complex subunit 3)
- P4HTM (prolyl 4-hydroxylase, transmembrane)
- PCBD2 (pterin-4 alpha-carbinolamine dehydratase 2)
- PFN2 (profilin 2)
- PIAS1 (protein inhibitor of activated STAT 1)
- PLEKHG3 (pleckstrin homology and RhoGEF domain containing G3)
- PRKAG1 (protein kinase AMP-activated non-catalytic subunit gamma 1)
- PTGR2 (prostaglandin reductase 2)
- RAB14 (RAB14, member RAS oncogene family)
- RABGGTB (Rab geranylgeranyltransferase subunit beta)
- RDH11 (retinol dehydrogenase 11)
- SDR39U1 (short chain dehydrogenase/reductase family 39U member 1)
- SENP1 (SUMO specific peptidase 1)
- SGSH (N-sulfoglucosamine sulfohydrolase)
- SMIM20 (small integral membrane protein 20)
- SPTLC1 (serine palmitoyltransferase long chain base subunit 1)
- STX7 (syntaxin 7)
- SYNJ2BP (synaptojanin 2 binding protein)
- TGOLN2 (trans-golgi network protein 2)
- TMEM11 (transmembrane protein 11)
- TMEM87A (transmembrane protein 87A)
- TPM2 (tropomyosin 2)
- VAMP7 (vesicle associated membrane protein 7)
- VKORC1L1 (vitamin K epoxide reductase complex subunit 1L1)
- VMA22 (vacuolar ATPase assembly factor VMA22)
- VTI1B (vesicle transport through interaction with t-SNAREs 1B)
- WDR44 (WD repeat domain 44)
- YEATS4 (YEATS domain containing 4)
- ZC3H8 (zinc finger CCCH-type containing 8)
- ZC3HC1 (zinc finger C3HC-type containing 1)
- ZCCHC8 (zinc finger CCHC-type containing 8)
- ZCCHC9 (zinc finger CCHC-type containing 9)

Set: JJN-3
cell line derived from Plasma Cell Myeloma Tumour (Cell Model Passports, SIDM01036)
Link: https://cellmodelpassports.sanger.ac.uk/passports/SIDM01036
